Organism: Macaca mulatta
Source: Gene Ontology annotations
Aspect: biological process
Evidence codes: IEA electronic annotation

Genes annotated directly (2):
- TNFRSF11A (TNF receptor superfamily member 11a): involved in, IEA
- TNFSF11 (TNF superfamily member 11): involved in, IEA

GO term: positive regulation of fever generation by positive regulation of prostaglandin secretion
Any process that increases the rate or extent of fever generation via positive regulation of the frequency, rate or extent of the regulated release of a prostaglandin from a cell.
Identifier: GO:0071812
Parent terms: is a positive regulation of fever generation; is a positive regulation of prostaglandin secretion
